Relations of Homo sapiens FDX1 in MSigDB transcription factor motif sets, through Pathway Commons

FDX1 has its expression controlled by E4F1; SP1.